GO term: entrainment of circadian clock by photoperiod
Species: Rattus norvegicus
Database: Gene Ontology annotations
Description: The synchronization of a circadian rhythm to photoperiod, the intermittent cycle of light (day) and dark (night).
Identifier: GO:0043153
Synonyms: photoentrainment of circadian clock
Parent terms: is a photoperiodism; is a entrainment of circadian clock
Aspect: biological process
Evidence codes: IBA biological aspect of ancestor; IEA electronic annotation; ISO sequence orthology; ISS sequence or structural similarity; TAS traceable author statement

Genes annotated directly (12):
- Aanat (aralkylamine N-acetyltransferase): involved in, TAS PMID:8770929
- Atoh7 (atonal bHLH transcription factor 7): involved in, ISO
- Bhlhe40 (basic helix-loop-helix family, member e40): involved in, ISO
- Cry1 (cryptochrome circadian regulator 1): involved in, ISS; IBA; ISO
- Cry2 (cryptochrome circadian regulator 2): involved in, ISS; IBA; ISO
- Fbxl21 (F-box and leucine-rich repeat protein 21): involved in, IBA; IEA; ISO
- Nr2f6 (nuclear receptor subfamily 2, group F, member 6): acts upstream of or within, ISO
- Opn4 (opsin 4): acts upstream of or within, ISO
- Opn5 (opsin 5): involved in, ISO
- Per1 (period circadian regulator 1): involved in, ISS; IBA; ISO
- Per2 (period circadian regulator 2): involved in, IBA
- Per3 (period circadian regulator 3): involved in, IBA

Genes annotated directly: involved in, IEA; ISO (4):
Fbxl3, Rbm4, Pml, Pde6b

Genes annotated directly: involved in, ISS; IEA; ISO (5):
Ppp1ca Ppp1cc Rbm4b Sik1 Usp2

Genes annotated directly: involved in, ISS; ISO (5):
Crtc1, Id2, Mta1, Ppp1cb, Tp53
